Organism: Homo sapiens
Source: GTRD 20.06 (part 7 of 9)
Method: at least one ChIP-seq meta-cluster of the factor in the promoter, -1000 to +100 bp from the transcription start site

Bound genes, continued:
APBA2, VKORC1L1, SERPINB6, ENSG00000253390, ENSG00000251535, DEDD2, AC114956.1, KIF26B-AS1, C8orf34-AS1, SNORA30B, ENSG00000196951, ENSG00000279322, U2SURP, RNF168, DDX39B, ENSG00000283528, PBX4, ACSBG2, MIR3199-1, LINC01363, TMEM218, OLR1, PCNX4-DT, ENSG00000234717, AC073655.2,
LINC03009, ENSG00000272081, ITGB8-AS1, LOC101927468, CKAP2L, ENSG00000225969, COX16, B3GNT8, BTBD6, ENSG00000265008, MAMLD1, TIMP2, E2F2, SLC35B1, PCDHGA12, RHOXF1P2, CCR10, AL590438.1, ENSG00000271443, TMPRSS13, ARHGAP31, FANK1-AS1, AL391704.1, SETD4, ENSG00000271495,
TRMT10B, ENSG00000239985, UQCR10, SLC16A5, FTLP8, C10orf55, PHOSPHO2, IL5, NLRP1, ENSG00000249650, OR2AE1, GJB2, TIRAP, EEF1DP2, C3orf18, MILIP, PHF21B, FLNC-AS1, CSGALNACT1, AHR, TRGV1, ENSG00000259784, RPGRIP1, CASD1, ENSG00000230101,
RABL2B, BRD4, LDC1P, AARS2, RTN4, ENSG00000261147, AC068675.1, XPOTP1, TMEM272, COA5, NIBAN1, EME2, PIERCE2, ENSG00000279030, ZNF888, CACNG8, STX8, ZNF670-ZNF695, AL122017.1, PGM1, HECTD4, MTMR3, PANK1-AS1, CST2, NDUFA13,
ETV4, PLA2G10P1, L3MBTL4, TLR10, ZNF32, SPARC, JADE3, SPRY4, VTRNA1-3, CCDC136, POU2F1, LOC105372747, ENSG00000267261, TMEM50A, AC004803.1, TSNAX-DISC1, MEI1, TTC6, ADAMTS17, ENSG00000267360, ENSG00000248537, KANSL3, LARP7, POLE4P1, PCDHGC3,
LNCTAM34A, URB2, AC004053.1, CCAT2, PDE2A, MOXD1, AC011445.2, ST3GAL5, ANKRD52, CXCL2, AL008635.1, HLA-DMB, PELP1-DT, AC009063.1, BIRC5, F11R, ACTG1P25, SNRPC, RPL10P7, BZW1, GNA15-DT, AP000439.3, TNFSF11, EEF1GP7, NKAIN1,
AC096649.1, ENSG00000269998, ENSG00000230882, RNU6-1311P, PURB, CBL, LY6K, TDRKH-AS1, STAMBPL1, ENSG00000233747, LOC124902769, ENSG00000237951, TXNDC11, ENSG00000224129, AL445309.1, LINC00635, CDC20, PRMT6, ENSG00000267375, LINC02367, C10orf88B, RBX1, LINC02846, FBXO31, ENSG00000268336,
TIGD1, AC020656.1, RN7SL41P, PLEKHO1, MIEN1, ENSG00000244358, ENSG00000269533, TIMM17A, LINC00667, ITGB4, AP003476.1, ZBTB6, LINC01121, STAT2, SMIM30, ZBTB42, FGF11, SH2D3C, SLC7A7, LINC00304, RGS2, ENSG00000251345, AC068389.2, LINC03036, AP006259.1,
SLC6A16, NCOA1, UNKL, FLNB, RPH3AL-AS1, LOC101928881, AC104232.2, CYP4V2, GSN, ROBO4, ENSG00000225511, ENSG00000224786, LRP3, LINC02366, AC007834.1, CNOT8, CARD10, SVBP, AC095057.2, MAGI2-AS3, RNF14, ENSG00000242242, MIR4769, HOTAIR, BRF2,
RNA5SP334, PYCR2, DENND2B, ZNF594-DT, SYT12, TNRC6C, ENSG00000280363, CD40, RNU6-433P, LINC02868, ENSG00000232480, ENSG00000256950, EPM2A-DT, PRECSIT, IKZF1, EIF2AK3-DT, SEMA3A, PLA2G4A, G0S2, MMP3, SLC38A10, FGR, COPS5P2, MIR3945, C3orf70,
CCT6B, RTL8C, SFMBT2, CR2, MSANTD4, ENSG00000279329, PTGES3L-AARSD1, RIPOR3, UBN2, WDR45B, DRC3, MROH6, SIRT1, GJD3, FGB, RBMX, ENSG00000231840, TSC22D2, POMT2, ENSG00000253669, CREBZF, TOMM7, KCNT1, TTLL12, ATAD2B,
ENSG00000228848, BX539320.1, AC092140.1, TMC4, CCDC71, UICLM, PGAP1, ENSG00000255966, CD36, B3GAT1, CENPB, ENSG00000268870, INO80, LNX1-AS2, ITGA9-AS1, FOXD2-AS1, SUMO1, ARHGAP44, TRBV13, ECI1, MAFA, RBM33, ACOT9, EVA1C, SPN,
CT70, ENSG00000250231, AFG3L1P, PAK1IP1, LUARIS, AC093591.2, MAPK1IP1L, AL023806.1, AL022323.2, ZNF266, LIG1, ULBP1, WDR73, CFAP298, ENSG00000249669, LCDR, ENSG00000196295, ENSG00000258691, ZNF660, HARS2, ENSG00000283352, LOC124902453, MIR616, C9orf40, PPP3CB,
C3orf52, AC018557.1, AC144836.1, LARS2, RPE, PPM1G, ENSG00000228737, ARHGDIA, SIDT1, UTP11, XPC, KCNJ2, BCRP2, SLC2A1-DT, BBOF1, ARPC3, CRIP3, ADAMTS12, ENSG00000267059, TGIF2, RNU6-1, LOC100506474, ZNF878, SCIRT, DXO,
AP5M1, ZNF781, MYO5A, GORASP2, PIK3CA, ANKDD1B, AC064836.3, ENSG00000279154, ENSG00000254271, CLEC2D, GNMT, ZSCAN23, ENSG00000254699, GLIPR1L2, MSANTD3, FCRL5, ROS1, MIR193BHG, AL160290.1, RAB32, PTPN9, MYO5C, ENSG00000215156, AL031600.2, WWC1,
CACNA1I, H3-3B, ZFP69B, MB, CSDE1, ZNF391, HS3ST2, NPAS3, SNRPF, KRT18P59, MMP11, APOL6, FBXO34-AS1, PANK1, ENSG00000254638, ENSG00000225806, ENSG00000249776, UBE4A, PTP4A2, CREB3L4, SMIM12, ENSG00000253227, COQ3, MIR4482, CACNG7,
KCNIP1-OT1, RNU4-71P, LAMTOR2, PEX26, GPN2, ENSG00000273155, PELATON, GRPEL2, PLSCR3, ENSG00000272663, INSL4, AC023300.1, CDC16, RUSF1-DT, SLC35A5, AC079313.2, GPATCH3, LOC124903667, ENSG00000260657, ENSG00000259287, MTERF2, SAP30L-AS1, ZNF449, EMILIN2, OSBPL1A,
RDH10-AS1, DCAF5, LOC100421782, AC145207.7, ENSG00000238058, ENSG00000236514, RBP2, ZNF764, BCL2L2, ENSG00000236065, ENSG00000262099, HIRA, SPIC, MIA3, NTSR1, AC013652.2, FAM81A, POC5, NCBP2AS2, LINC00910, AC027045.2, CALCOCO2, TAT-AS1, SPAAR, TSPAN19,
TNFAIP1, IGLV5-45, POU5F1, TNNC1, MIR150, BET1L, AC073314.1, GPM6A, IRAK1, TMA16, LINC02392, ENSG00000253801, PNMA1, AC116036.2, GLP2R, BAZ1B, TSPAN18, LINC03014, CRADD, CPNE3, NEK5, TRAV13-2, RIPOR3-AS1, PSMA2, MIOX,
DLGAP2, MLH1, FITM2, BPNT1, NBR1, MAP4K4, LOC107985535, LRP2BP, VAV2, SYNE2, PLAAT4, TDO2, STAU1, HS1BP3-IT1, FOLH1, DYNLT4, ENSG00000260519, AC007384.1, STARD7, HMGB1, AC090506.1, ENSG00000264736, COXFA4L3, SLC15A4, NREP,
CRIM1, SUSD2, CD19, MATCAP1, MAP1LC3B2, NAPSA, SCNN1B, KMT5A, AC121764.1, ENSG00000272752, AC233992.3, ENSG00000263370, ANKRD27, BCAT2, BANF1, AC016737.2, CLK4, AC129492.2, LINC01781, FUNDC2, ZNF419, SLC25A42, ENSG00000227911, FXYD2, METTL23,
CTNND1, NCAPD3, MIR1976, LMNB1-DT, PRELID3BP5, MKRN3, ENSG00000263212, RCN2, EIF4ENIF1, LINC01800, HEXD, GBA1LP, LINC02984, TPPP2, ENSG00000267519, F5, ENSG00000280530, CCDC3, UBR4, TTC39B, TMEM212, HSD11B1, APOL4, AC025871.2, THRA,
ENSG00000229282, ZSCAN22, PRPF4, AL136115.2, SCO2, HERC1, RESF1, AC092611.2, AC003988.1, ENSG00000235020, ARHGDIG, LYRM7, LINC00114, ENSG00000269243, CTNNAL1, ENSG00000226822, HEYL, RAB17, ENSG00000249623, LINC-PINT, AL590714.1, C9orf163, ENSG00000256100, LINC02542, SERPINE3,
C6orf141, TNFRSF17, TMEM101, ENSG00000226819, CABP4, CRACD, AC114489.1, SALRNA2, LINC00316, MIR5091, NAPA, C6orf132, ZNF593OS, CMC4, PRRG1, ELMO2, ASCC2, NEK4, NET1, ZNF441, FKBP7, LINC02733, KDM2A, ENSG00000277830, RMP24P1,
H3C12, TARBP2, SNX19, CLDND1, NFE2L2, PYCR3, PEX7, CHDH, RNU6-883P, CCR2, DNM1L, ENSG00000261635, RBM26-AS1, ENSG00000269693, ENSG00000206417, TTC7A, ITGA10, ENSG00000257384, CETN3, SMIM10L2B, NR4A1, ENSG00000280231, ZNF546, ENSG00000255508, ABCA3,
MIR4435-2, RNGTT, NRN1L, AC131009.2, AL050403.2, PSMB1, ENSG00000231513, HMGB1P50, KLHL6, SESN2, ENSG00000237065, GUCY1A1, SLC35A2, PCBP3, PHTF1, LINC00957, IGF2BP3, TMEM191C, ELANE, GYPC, ALKBH1, LPIN3, GM2A, SETDB1, SMCHD1,
GALNT13, KLHL36, TMEM38B, ANKRD7, AC091153.4, PYM1, ENSG00000258552, SACK1B, DRAM1, SENP5, ENSG00000253196, ENSG00000226972, VPS11, ENSG00000228169, RN7SL363P, LINC02055, ENSG00000228323, ENSG00000236869, MCM3AP, ENSG00000259300, ST6GAL1, ABLIM1, TMEM126B, AC003681.1, PGLS-DT,
MARCHF7, SLC49A3, PANX1, TIPIN, ENSG00000249293, TCF7L2, LY75, ENSG00000270512, AL035420.3, IKZF4, ZNF789, MAB21L3, SLA, FUT7, AP3M1, LOC124903587, TXNDC8, LINC01485, ENSG00000269473, ENSG00000248727, TIGD5, ENSG00000225920, SPINT2, PIAS3, DLX2-DT,
RPSAP15, RABAC1, TCEANC, SEC1P, ENSG00000215905, SYNGAP1, AL157871.5, ZDHHC16, KLF5, CLEC16A, ZNF507, ECT2, PDCD7, WDHD1, SCAF1, RNA5SP399, CPVL, LRRC27, AQR, ZMAT2, CEP126, MTA3, S100A5, CNTN4, MDP1,
LINC01572, BTG1, ENSG00000235734, TSPAN31, RBBP8, SLC25A30, CRLS1, AL160004.1, KRTAP4-6, BNC1, CIMAP1B, ANKRD36, ENSG00000223282, GALNT2, MIR133A1HG, S100A7A, CRMP1, ENSG00000228956, ELOA-AS1, LIF-AS2, HMG20A, IGLV3-22, MIR7845, MGLL, NCF4,
ENSG00000271536, GLTP, ABCC10, SLN, POGZ, ZBTB34, KCNMB1, ENSG00000267188, SAMM50, NUTF2P6, ENSG00000238045, HSD11B1L, C21orf91-OT1, CSNK1G2, KCTD18, ENSG00000283270, NR3C2, SENP1, NPAS2, ENSG00000259867, VPS72, KCTD19, ITGA2B, RELA, TUT4,
MCL1, MIR4802, AMN1-AS1, CPA1, PNOC, DDO, MORN3, PRICKLE4, KCTD16, POMPP1, RFX5-AS1, LINC00540, CDKL4, TRIM55, AC008966.2, TMEM68, VPS26BP1, NLGN2, NBDY, MIR449C, AL592466.1, PDE4A, LINC01943, ENSG00000280151, ARHGAP31-AS1,
ENTPD4, RNU2-15P, SERPINA5, ENSG00000255198, NHERF1, LINC01513, LINC03057, AC009117.2, AC008154.1, KCTD14, RIN2, LXN, TAF3, LINC02576, LOC101927609, MIR7974, COASY, CCDC102B, MMP7, VPS13C, LINC02361, MAN1A1, RNA5SP74, ENSG00000273299, AL583722.2,
KRT10, CDCA8, AP3S2, IKBKE, LTAP1, COL9A3, TNRC6B, IL10RB, GAS1, ENSG00000279570, AC079834.2, ZNF471, AL627171.1, RGMB-AS1, TNFRSF18, APH1B, H3C10, HOXA2, HSP90AA1, NOTCH2, AC005920.1, ENSG00000106540, ZNF649-AS1, RBBP8NL, ENSG00000230310,
FLRT3, ATP7B, POU2F2, FAM86HP, NR1H2, PTPN22, MAN1C1, B3GALT5-AS1, SEC24B-AS1, SAR1A, RBM26, MIR548Y, ABHD17B, ENSG00000211678, IL1B, LOC124900414, CD209, IAH1, GABRA3, PLA2G4B, KLHL17, CCNP, XXYLT1-AS2, RASSF3, AC020659.2,
ZSWIM8, ENSG00000279015, SLC2A13, AP3D1, ENSG00000231550, INO80B, PIGS, ZNF284, TMBIM4, LINC00847, NEMP1, MIR4521, RNA5SP211, MAVS, CCDC174, DENND1A, MTHFSD, AL034349.1, SACK1D, CRYZL2P, VRTN, CCDC169-SOHLH2, MIR1323, AC092336.1, LRRC8A,
MRPL41, SPAG7, PRKAA2, ENSG00000257137, THBS4-AS1, ARID3A, TMEM230, NNMT, ENSG00000258186, NHLRC1, DSTYK, RPL15P3, METTL13, XRCC4, LINC01128, AL670729.2, CCNE1, LOC105374780, MAP2K4P1, MAP7-AS1, BLZF1, LCT-AS1, SNORA62, TLX3, AC012615.1,
GSG1, AKR1C2, PAQR3, SLC25A5-AS1, RPL21P57, AC127024.4, ENSG00000256843, ENSG00000270811, ENSG00000225760, PIP4K2C, METTL15, MARVELD3, USP22, ENSG00000243193, ZNF841, SCO1, ZNF510, RN7SL508P, PLA2G7, UBFD1, ZNF564, SP140L, COG1, ENSG00000236068, SLC28A3-AS1,
ENSG00000235988, NHSL3, TBXT, DALRD3, CHAC2, ZNF571-AS1, MIR6068, LRRC49, ENSG00000282501, TRIM68, NPEPPS, MORC4, DKK3, NPY5R, ITGB1-DT, MNT, AC021188.1, REXO1, RPL21P96, CD72, MTCL2, ZIM2, PPP2R1B, LINC00184, AC139718.2,
COA8, TRIM13, P3H3, NFXL1, SLC22A5, CILP2, DYNC1I1, GOSR1, PIN1-DT, FAM149B1, CEP44, LOC105369728, PSENEN, RNASEK-C17orf49, RPL29, B3GALNT1, AC089999.1, BOP1, ACP1, GIHCG, CD300LD, RPL5P24, AC092119.3, HSCB, HINFP,
ARNT2, ENSG00000225807, CALML5, MSH6, ZNF180, SIGLEC12, ENSG00000229970, KCNJ4, LINC01053, TXN, SLC6A15, MIR548H5, LINC01307, MGA, DNAJC2, C20orf144, REX1BD, ANKRD13B, SVOPL, CFI, ENSG00000254363, CD80, PPP5C, ENSG00000224711, GAREM1,
THEM4, SLC9A6, AC019254.2, TRAV14DV4, LOC105375888, HADHB, ZNFX1, WNT2B, CPB2-AS1, SUGT1P4-STRA6LP-CCDC180, S100A11, FMO8P, AC009309.1, CCN4, RAPGEF1, SF3B3, UBL7, ARMCX5, ACSS3, ENSG00000281808, RPS2P37, EEF1B2, ADAM8, RNU4-90P, LINC02328,
LOC645967, BAZ1A-AS1, ENSG00000225885, ERF, DOP1B, RPLP0P2, ENSG00000144785, RNVU1-6, C19orf47, ABHD5, GTF2B, GNPDA1, TOR1AIP1, MPG, NOCT, ALG1L9P, MED28, ENSG00000186301, AC092944.1, AC003092.1, PROCR, ENSG00000238164, OSBP2, MIR9-1, RFC4,
LOC101927769, AL732292.2, FUS, ADAM12, GCSAML, RUSC1-AS1, WNT11, ZNF24, LINC01342, ANO6, ZNF843, SPR, EDC4, GRIK1, RGS6, LOC105370460, ZFYVE26, ENSG00000260031, ENSG00000270708, ENSG00000215440, LINC00662, GPX3, JAZF1, HTR1A, FOXP4,
NR4A2, LINC01993, F8, KLF4, SLC1A1, TK1, BICD1, P2RY2, CLEC12A, ENSG00000231471, CMIP, LMNB2, AC006116.9, BOD1L1, ENSG00000282413, GSDMC, AC110792.3, MTPN, ENSG00000237352, SNORD116-24, ENSG00000274420, ZHX1-C8orf76, THNSL2, MORN5, ENSG00000227038,
SNORD42A, STX10, CTNS, DNM1P46, A2M, TRPM2, RNU7-10P, ANAPC1, LOC124903523, CFAP58, HIF3A, NUDCD1, SLC25A39, IL36G, PIP4P1, NOL10, ENSG00000232963, ACTB, EIF4A3, SNX20, METTL4, MAHAC, ENSG00000259088, MARCHF9, HLA-K,
BABAM1, AP002893.1, GIGYF2, AFP, PYROXD2, CPNE8, ITPR2, AQP6, LONRF1, GNAI1, PET117, MIOXP1, SULT1E1, DUS2, TPT1, PIP5KL1, PPP6R2, ABCC4, MIR3115, ENSG00000274874, RBPMS-AS1, USP44, AC090922.1, PXDN, RPL23A,
ENSG00000279155, ZFP37, ARL5A, PSMC4, PPP1R7, LINC00886, OR2W4P, ENSG00000236200, ENSG00000270611, ENSG00000253125, CD33, ENSG00000258777, INPP5A, PGM5P3-AS1, OSTF1, FXR2, AL354694.1, H6PD, MIR107, RPL34-DT, MIR4432HG, LOC105369908, NAA25, FMR1-AS1, THSD4,
PYCR1, ZNF582-DT, CNN3, ZNF696, ZMYND15, COX5A, ENSG00000266929, ZRANB2-DT, GCC2, ENSG00000218018, SRM, FNIP1, CSAG2, LOC124902108, LOC100128770, FAM13C, RAD18, MAFG-AS1, TLCD5, HES1, EXOSC1, REEP5, RNU6-784P, LINC00471, LOC100507562,
HCCS, ENSG00000250268, RPP40, EIF2AK3, CIDEB, CYP51A1-AS1, NR2F2, MT-TP, DNAJC8, TKFC, P4HB, ENSG00000259363, TRIM41, RBCK1, IL17B, WFDC21P, RNU6-743P, TBX2, ENSG00000273015, BLOC1S4, RN7SL698P, AC010336.2, ENSG00000279114, MTURN, ZC3H8,
KLRK1, OSGIN1, RNU6-82P, TBC1D32, ENSG00000213443, ZNF813, ENKD1, AKR7A2, TRMT11, FAM174A-DT, PTGFRN, CAPZA1, ENSG00000282381, DBT, VWA8-AS1, LINC01108, GNAS, CCT8, ENSG00000250603, NUP133, CALM2P4, DCTN2, TOB2, SPCS3, SLC51B,
PCGF3, WDSUB1, ATXN7L2, ENSG00000230630, DISP3, RPL36P10, H2BC17, RAB11B, NUDCD3, MIR4449, CSRNP2, ACTN4, GRIA2, BLTP3B, RAD21, LIMS1-AS1, MIR5787, AP001469.3, AL451085.1, AP001267.2, TSLIG2, KIF25, GNL1, LRRC37A5P, LRP11-AS1,
AC104123.1, IL6R-AS1, RTF1, BLCAP, TRAJ41, MAU2, ENSG00000279368, AC016588.2, MIR3945HG, CHSY1, RNU6-1227P, GPR33, TUBAP15, TPRG1-AS2, ASGR1, UBASH3B, EMSY-DT, ENSG00000236008, BZW2, ENSG00000253553, TSNAXIP1, AL034428.1, NIT2, ZNF816-ZNF321P, TRAJ42,
PSMD1, LPL, TOP2B, MINDY2-DT, NAXE, AC078883.2, DIABLO, TAF4, MLLT3, MIR933, AC083843.2, MIR6813, WWOX, ENSG00000205361, FTO, SCYL2, ZNF594, PABPC4L, ADD3, ATP1B1, TRIM14, ILRUN, AC233280.1, ENSG00000233333, ENSG00000258101,
MYOM1, SLC16A13, ENSG00000133961, SKIDA1, LNX2, LRIG1, PARVA, ENSG00000272741, AL592071.1, GLMN, ZNF586, FLJ20712, ZBED3, MIR4428, TUBA4A, ENSG00000250129, GOLGA6L6, LOC101929470, AC090559.2, MYCBP, CD300LB, TANGO2, AL121929.1, CDKL3, CNKSR1,
MYL4, TP53BP2, APC2, VPS13B, ALDH3B1, ENSG00000258384, TIGD2, CLEC10A, ENSG00000253630, NFIB-AS1, AL136964.1, ENSG00000214283, SLC25A19, CREBBP, NEK9, AL109838.1, C3orf86P, ENSG00000271361, COX20, AL354984.1, PFDN1, GOLGA4-AS1, ENSG00000259418, STMND1, AC106028.4,
RAB34, ATF6B, TLK1, RANBP9, ENSG00000229931, IDH3B, TNIP2, UBE2I, ZNF239, AC092849.2, NOS1AP, DEPDC1B, TWIST1, ENSG00000279809, ZPBP, BIRC3, TRAJ47, RUSF1, HENMT1, LINC02875, ENSG00000171570, PPID, LINC02372, ENSG00000255257, IGLV9-49,
XPO7, NBPF3, DNAAF10, ENSG00000228620, PRPSAP2, PFDN5, PIK3C2A, DCAF17, CLTB, BTG3, MRPL36, NUDT16L1, ZWINT, UPK1B, IFT20, ENSG00000230585, WDR59, CACTIN, PRKCSH, MAP3K20-AS1, ZNF100, FASTKD4, SLC4A1AP, CDAN1, USP53,
MAPK1, H2AC8, NAV2, ENSG00000270562, PRKAA1, ENSG00000224318, ENSG00000257488, ZNF559, MBLAC1, ENSG00000258503, HAPLN3, ENSG00000262304, ERC2, ENSG00000225864, KLHL34, AL160408.2, TCF12, AL355310.3, ENSG00000236307, PUS10, ENSG00000251670, ENSG00000279423, CKS2, ARHGEF9, AP4E1,
MSMP, PLSCR1, LINC01348, SLC39A10, PCDHGB3, ENSG00000164393, EDN2, PPIE, FAM107B, MIR152, TFG, NDUFS8, ARF3, BTF3, SH2D5, PLEKHA4, PDXP-DT, AC022537.1, GLIS3, RPS20P29, RASSF8, SNORD70, ETV1, ZFP36, CEP15,
HDAC1, MIR1294, LINC02174, AC108751.4, OTUD3, FAM120B, XPO1, LIN37, MEIS3, TGM2, HES7, MAN2C1, PSMA2P3, KCNK4, DST, AGO2, RC3H1, THAP8, INSIG2, SNORD12C, ITGA6, MAST2, RNU6-979P, SLC66A1, ENSG00000259003,
HEG1, ENSG00000265799, RN7SL636P, DCTN6, LOC105371734, ENSG00000259498, MAST3, ZFP28-DT, DOC2A, PTGR3, MIR3180-5, AC020905.1, SSU72, WDCP, IL10RA, ZNF253, ENSG00000213872, ENSG00000265342, SIRT6, BCKDHA, KCNIP4, CTSBP1, RPS4X, RECQL5, DYNC2LI1,
SLC35F6, ATP5PD, TMEM74, LOXL2-AS1, ENSG00000271040, SNAI2, ARTN, BCL2L13, AC007686.3, RNU7-97P, FAM86GP, SDC1, WDR13, ENSG00000274430, MED28-DT, CA1, ENSG00000237180, AC092155.1, SMIM20, ENSG00000234142, CBFA2T2, PIF1, ENSG00000256594, GIMAP5, DPM2,
POU2AF1, ATG3, ENSG00000261886, ENSG00000250629, COL9A2, CPNE5, RYR3, CFL1P1, ENSG00000223473, EBAG9, AP001596.1, NELL2, LYPD6B, LINC00656, GAB3, NCAPH2, ABHD12B, CEROX1, ADGRG6, ALDOA, GOLIM4, SNORA9, ITIH1, RFTN1, ZC3H12D,
ANXA2R-AS1, TMEM244, AC105935.1, CFAP418, ENSG00000235084, ANKS1A, AC026316.2, SPEN-AS1, LLGL1, ENSG00000249289, RP2, MRPS11, IGLV11-55, ATRAID, CLEC2A, WNT5A, GCLC, MLF1, SNORA84, NDUFA10, AC087286.1, WIPI1, RNPEPL1, ESF1, TBC1D17,
AP000477.1, FZD1, NDUFC2-KCTD14, KLF2, WDR64, ENSG00000255760, RPP30, SLC15A2, PURA, RNF6, EMG1-1, RAD1, OVGP1, ENSG00000203497, CHRAC1, ENSG00000253702, KCNV1, ANKUB1, RNF138P2, RHOT1, NBPF11, PEA15, COA6, GAL3ST4, EID2B,
COX11, ENSG00000235911, VAC14, NKX2-5, SMIM10L1, UBE2FP3, ENSG00000237525, RNA5SP85, ENSG00000252190, KCTD20, ENSG00000219993, DCUN1D5, RRBP1, FIRRE, LOC101060067, PIK3R2, THAP2, NCEH1, IL6, RNU1-108P, PIP5K1B, NFAT5, EZH2, ENSG00000276116, ENSG00000267278,
NOP53, CD274, RAET1E-AS1, ENSG00000259060, AL138690.1, PRH1, ZKSCAN2, OSBPL10, ITGB1BP1, AC076968.1, ENSG00000281656, ZNF114, FASTKD3, ENSG00000275468, SOX12, SLC34A1, SHOC2, MIR31HG, LINC02009, ZNF85, ZNF826P, ENTPD2, ZNF816, PSMD5, ENSG00000278862,
ENSG00000233937, POLN, SYDE2, OLMALINC, KRCC1, WNK3, KDM7A-DT, ANGPTL6, CCND1, AL121987.1, GPSM3, AC104961.1, MIR4669, ENSG00000244627, DDX46, ENSG00000229830, USP32, CEP112, SIPA1, LOC124901582, FAN1, MRPS23, TSC22D1-AS1, PPM1H, ENSG00000254333,
ABCF2, IPO7, LSM14A, MEA1, CTDSPL, LAT, LRRC77P, LINC02257, AC104532.2, ENSG00000260173, ENSG00000234927, AC245014.1, RBM6, ENSG00000258153, HNRNPK, ENSG00000260905, AC133065.1, TYW5, CEP83, RPL38, FTH1, NAGPA-AS1, TEX26-AS2, CLPB, ENSG00000265460,
DMGDH, GPANK1, FKBP15, DIPK2A, TEN1-CDK3, DDRGK1, ENSG00000258215, ZEB1-AS1, LRRC59, ENSG00000281126, ZCCHC24, LINC01606, STEAP4, TPBG, ENSG00000218502, EML3, ENSG00000231916, CFAP298-TCP10L, CSAD, TLCD4, AC010319.3, LOC100421116, ENSG00000214106, ENSG00000261595, SMKR1,
FLOT1, ABTB1, TMEM222, MT-TK, PALMD, MAP3K10, P2RY14, C9, EPN2-AS1, THAP11, JDP2, VGLL1, ATP6V1G2, H2AC12, TENM4, SUMF2, ZC3H3, ZNF782, ENSG00000283549, ENSG00000259899, MNX1, RGL4, ZDHHC12, EIF2AK4, AC087292.1,
MYBPC3, CFP, MMP9, PRRT1B, DNAJB4, MTIF3, PANK3, CTTNBP2, VWA8, MIRLET7I, SGO2, TPM4, ATF7IP, CEACAM16-AS1, MAPKAPK2, ENSG00000257830, HNRNPA0, MAP2K4, ARAP2, ADA, SCYL1, SGMS2, ITGB1BP2, LOC124909383, ENSG00000243864,
ACD, EPN3, PAQR5, ENSG00000237323, GAB2, AL807740.1, AC245041.2, ZNF558, ENSG00000264070, GASK1A, SLC25A37, CCDC187, ZFP64, TCAM1P, DUSP14, DDX11L10, BPIFB9P, LINC01635, IL1RN, SNHG25, FABP6, TSPAN9, PARP11, MIR2681, TRIM16L,
DNAAF2, CCDC43, CLSTN1, ENSG00000255401, GIRGL, NCAM1-AS2, AC012467.1, LRRC51, ENSG00000249572, ENSG00000226608, RAB11FIP5, EPHX1, ENSG00000259115, ENSG00000236750, TRIM29, CEP85, ENSG00000241143, ZBTB11, CIDECP1, SERTAD3-AS1, MIR6812, STAP2, APBA3, FAR1, APOBEC3A,
CRTC3, MFSD11, LYPD5, AC008050.1, C12orf76, ENSG00000280032, SSR4P1, CSF3R, PET100, STX18-AS1, ENSG00000271086, ENSG00000249378, ENSG00000235354, LINC03008, GTPBP8, SIX2, SPTAN1, CYB5D1, AC096745.2, C7orf25, SNURF, HAVCR2, ASB1, BPIFC, BASP1-AS1,
HROB, ENSG00000259161, AC092590.1, FRMD5, SPRING1, ENSG00000255921, MGST1, FBP2P1, RAB3D, YTHDF2, MROH8, LOC124904039, DTYMK, ARPP19, AC127024.2, ENSG00000237298, TNS4, ENSG00000274798, GTPBP3, BAG1, IDO1, RNU6-648P, TCF7L1, GLDC, NKRF,
NFKBIL1, LRMDA, RNU4-18P, KIFAP3, ENSG00000270868, WNT10B, POP4, CS, MTA1, ENSG00000279320, SNORD14A, PNPO, ERP27, FAM216A, RPIA, OLA1, AC008147.1, ENSG00000256407, CALHM6, RNA5SP86, ENSG00000178882, MIR570, CIB4, CYB561D2, YBEY,
CNTRL, TRBV10-3, MIR6124, ARMC9, ZNF675, DNAJC17, SRSF7, S100A12, ENSG00000283142, AC090971.1, CD101, AC003685.1, CD2BP2, RALA, R3HDML, IRF2BP1, ENSG00000224032, C5AR2, MIR137HG, UBE2R2, CCDC24, ENSG00000246323, AC108134.3, PMS2, SSTR5-AS1,
LINC01176, HSPE1-MOB4, PCDHA11, PALS1, SFR1, ARMC1, FAM229B, ENSG00000231549, ENSG00000238287, ERCC2, RAB31, LINC01444, ALG11, OR7A5, PSMG3, CCL24, CACNA1E, AC022150.2, ENSG00000258230, SYNCRIP, SLC35E2B, MINDY4, TRGJP2, AC092720.1, LOC100506405,
ENSG00000282885, AC118555.1, FSD1, OR10J6P, ADAP2, RNASE3, TM9SF1, ENSG00000233928, ZNF233, STK11, CCDC62, AC242426.3, MIR223HG, NEDD1, ZMYM6, ILF2, KCTD13, INKA2-AS1, ENSG00000283143, MIR548AL, CEP290, RIMOC1, ZFAND2A, NSMCE4A, DNASE2B,
MTTP, DTX1, EEF1AKMT2, METTL14, RFC3, LOC107986208, AC067930.1, AC099681.2, AC073641.1, ETV2, COMMD5, AC084211.1, CHN2, TMEM165, ENSG00000274855, ANKRD11, TRIM37, SS18L2, PAEP, SFI1, CNOT10, SLEAR, CC2D2B, EXOC1, HPS3,
LINC02774, DHFR2, CALCRL, ZIK1, ENSG00000280852, PNLIPRP1, DDHD2, EGLN3, MBOAT2, PCDHGB7, ZNF554, RAB29, TNFSF12-TNFSF13, OMA1, ZNF75D, ENSG00000260443, TOMM34, LINC02099, MIR9-3HG, SYT17, HEY2-AS1, GATC, CLIP1, ENSG00000250343, EIF1AD,
EIF2AK1, SLIRP, CRYAB, LINC01143, RPS6KA1, RPL26L1-AS1, ENSG00000270846, ENSG00000229345, LINC00973, AC007493.2, NECTIN2, SNRNP48, TMEM256, TIMELESS, NUP50P4, QRFP, EIF3E, PTGES3L, NKAPD1, POLM, ENSG00000280247, NCK1-DT, FOXA1, LINC01366, FGF14-AS2,
ENSG00000258633, CLTA, RN7SL198P, MIR210, TRAFD1, ACBD3, ENSG00000244061, LOC100131041, TRPC5, POLR3K, LOC105370941, TRAPPC6B, AXDND1, PRRC2C, ENSG00000235943, TM2D2, AC022726.2, EIF3J, MYCBP2-AS1, LMLN, PDZRN3, OR9I1, ENSG00000261202, TBX10, PHF8,
ENSG00000249004, ENSG00000215878, GRIA4, BMS1P1, ZBED5, CKS1B, PA2G4, INTS12, COA1, ATP5IF1, LOC283038, ZNF528-AS1, ENSG00000234773, FN1, AC103952.1, ADGRE3, GLB1L, ARID5B, MRPL33, SLC23A1, TAGAP, PSPH, ARMCX1, LRRC32, MILR1,
ENSG00000229048, COX14, GJB6, MYO19, BMAL1, ENSG00000271474, ARL8A, BARHL2, PDCD2L, HMCN2, ENSG00000234690, FAU, KRT42P, SNORD48, AP000997.3, NKAIN4, AC112219.2, DELEC1, TIFAB, ACVR1B, DDX31, Z95331.1, CCN3, ZNF8-DT, PLSCR4,
ENSG00000267265, MAP1A, SLC33A2, ITGA5, TRAJ12, LSM1, MEPCE, ZFP3-DT, ATP5F1A, ZNF852, MIR4500HG, MTMR10, PPARD, CEPT1, ENSG00000225673, LAPTM4A, ENSG00000270316, LINC01134, PLPP6, TLE4, ENSG00000226268, ECI2-DT, RPL4P6, RN7SL181P, TOLLIP-DT,
BKGD, LOC105377134, ENSG00000266202, DUT, TMEM106B, RB1, PABIR3, EXOC3L1, LNCATV, HNRNPC, CISH, NCBP2, MIR6784, DPYD-AS1, APCDD1L-DT, SCART1, AC096588.1, AL590068.1, ICE1, ENSG00000258373, ENSG00000279635, AC145207.2, FOXO1, NQO2-AS1, FCGR1A,
RNU6-1161P, ZDHHC8BP, EDA, LRRC26, ARHGAP17, ENSG00000223546, INTS11, SMURF1, SUN1, SLC25A38, ABCA10, ZNF613, AC021755.3, RN7SL760P, SERHL, AC008735.1, IMPG1, STARD13-AS, UIMC1, C2orf69, C17orf58, ENSG00000247317, C1orf116, TBC1D23, RNF126,
GARIN2, MYBPHL, TNPO3, AC092295.1, TSC22D4, AC010463.3, YPEL5, IL13RA2, EFCAB6, SPRY2, LOC124900558, MIR3681HG, RPS21, BET1, LMO1, AC113189.3, CD109-AS1, CKAP2, PRAMEF20, RPL37AP9, ZMYM4, MIR591, ZBED8L, IHO1, ATP5MG,
LINC02458, ENSG00000254976, MAP4, AC013480.1, DIP2B, SMARCB1, AC005479.2, EGFLAM-AS4, MT-TE, ZNF92, RNU6-92P, OPRL1, H4C9, SKA3, DDX60, ASAP3, SNHG1, ATP23, RBFOX3, AC097532.2, ENSG00000227589, SLC39A7, RMDN3, AL135787.1, ABHD17C,
BIRC2, ENSG00000227073, UTS2B, MYCNUT, SKA2, HDLBP, AP001363.2, WBP2NL, AC005625.1, HIVEP3, AC005332.4, SLC45A3, BMPR1AP1, AIM2, SFPQ, ENSG00000267475, SLC6A8, AC128709.3, AC027682.6, ZAP70, ZBTB20, AC005342.1, B3GNT7, MTCO1P52, SLC61A1,
CR559946.1, EMC4, RNA5SP41, ENSG00000283023, SNED1, RNA5SP46, HSPA5-DT, TNFSF13B, SPRY3, AP000786.1, SNAP25, EMC1-AS1, MARCHF8, ITGA3, PC, GLUD1, H1-9P, AP002807.1, LRP5, GOLGA4, RAB22A, SNRPB, RFC5, AC091173.1, KDELR3,
RASSF7, LAP3P1, MTRES1P1, ATG12, OPA1, GPR39, SERTAD3, AC091965.1, LOC124909376, DLGAP1-AS3, KCNH2, ENSG00000238268, ENSG00000261239, SLIT1, SMURF2, CAMK2N2, ARHGAP21, ENSG00000229473, ZNF385A, ENSG00000280155, MED15, AC011601.1, PKM, SORCS2, CTHRC1,
RHPN1-AS1, MIR3928, OCIAD1, SQLE-DT, FZD5, MAFB, ZNF747-DT, NAT2, NIFK-AS1, LINC01470, ZNF775-AS1, C19orf12, HEATR5B, PCDH18, MGST3, SELENOS, LIG4, AC108868.2, ANKRD33BP1, ZFAT, MRPS25, NOC2L, RNF130, NRXN2, TSSK3,
PAX5, ZNF274, AC104187.1, NUDT19, CTSV, ENSG00000279862, LINC02219, BTN2A3P, SAMTOR, ZNF626, PAFAH1B1, ENSG00000180071, NUP37, LY9, MYBBP1A, ENSG00000280163, LCMT1, GALK1, CPLANE1, SLC4A7, CSNK1D, ENSG00000250771, ECPAS, EIF3M, CRABP2,
AC109464.1, CXorf38, SIX5, C9orf78, DDIT3, RIMS3, RNF144B, PRDM11, A1BG-AS1, ATL1, OAS3, MTUS1, MIS18A, GAR1, PSMD3, PRKD3, ENSG00000250666, RASL11A, FAM120AOS, DNASE1L1, CDKN3, NPPB, C4orf17, HNRNPUL2-BSCL2, ENSG00000214035,
AC013553.3, MIR4279, FXYD3, NDUFB2-AS1, AP3B1, NOL7, NUTM2B-AS1, RNU6-993P, RNU6-7, ILK, ENSG00000223396, ENSG00000256098, LINC01022, SLFN13, SFXN4, CLPTM1L, KPNB1-DT, KAZALD1, GNB1L, AC004263.1, ENSG00000228312, TASOR2, SYTL2, ENSG00000229388, ENSG00000277602,
CIROZ, SEMA4F, SEZ6L, ENSG00000245904, MEN1, ZNF786, ATG9B, C15orf61, ENSG00000263369, LINC01251, PKDCC, ANAPC4, TSNAX-DT, RPS5, MALT1-AS1, GTF2F2, RNVU1-28, UHRF2, ENSG00000272896, C11orf42, CUL5, TMT1B, C1QC, AC004825.2, ZKSCAN2-DT,
MRM1, AC105219.2, DDX11L17, KIAA1217, AGPS, COX8A, AC091705.1, AC010768.2, CCDC194, ENSG00000231027, HPN, RAB35, TICAM2, MT-RNR2, BOD1, ENSG00000233626, DDX18, RNA5SP532, ENSG00000257135, RPS3AP18, ENSG00000196741, ENSG00000274086, NAA50P2, LINC00968, SCN1B,
ENSG00000149557, NKAPP1, DNASE1, MARK2, PELI2, VPS33A, BAG6, MIR548Z, GPBAR1, AL049612.1, FAM228B, ENSG00000215483, LINC01474, STEAP1, POU2F3, AC022893.1, CIAO2A, PMAIP1, MIR3921, UBE2B, MIB1, CPXM1, PRMT2IP, WT1, C19orf73,
TSG101, LINC02044, ENSG00000249330, PDK4, RASA1, ENSG00000269307, LINC01198, PI4KB, ENSG00000232208, YWHAG, MYOM2, MAP3K4, HECA, KIFC1, SLC1A5, TRMT6, RND3, CDIPT, DAZAP2, RPL7, SIGLEC14, RNA5SP425, AC017083.1, IGKV2-29, NOP56

Factor: STAT3 (signal transducer and activator of transcription 3)
